Organism: Mus musculus
Source: Gene Ontology annotations
Aspect: molecular function
Evidence codes: IBA biological aspect of ancestor; IEA electronic annotation; ISO sequence orthology; ISS sequence or structural similarity

Genes annotated directly (1):
- Pnpt1: enables, IEA; ISS; IBA; ISO

GO term: polyribonucleotide nucleotidyltransferase activity
Catalysis of the reaction: RNA(n+1) + phosphate = RNA(n) + a nucleoside diphosphate.
Identifier: GO:0004654
Parent terms: is a nucleotidyltransferase activity
